Compound: ABIETIC ACID
Species: Homo sapiens
Database: DSigDB
Evidence: ChEMBL activity

Targets (2):
- PPARG (peroxisome proliferator activated receptor gamma)
- RARA (retinoic acid receptor alpha)
